Organism: Canis lupus familiaris
Source: Gene Ontology annotations
Aspect: cellular component
Evidence codes: IBA biological aspect of ancestor; IEA electronic annotation

Genes annotated directly (4):
- CEP152 (centrosomal protein 152): located in, IEA
- DEUP1: is active in, IBA | located in, IEA
- PLK4 (polo like kinase 4): located in, IEA
- SASS6 (SAS-6 centriolar assembly protein): located in, IEA

GO term: deuterosome
A spherical, electron dense, cytoplasmic structure that is involved in de novo assembly of centrioles.
Identifier: GO:0098536
Parent terms: is a intracellular membraneless organelle
